Organism: Homo sapiens
Source: Harmonizome dataset GO Molecular Function Annotations 2023
Set type: molecular function
Association: gene-molecular function associations from curated gene annotations
Measurement: association by literature curation

Genes (8):
ALOX5AP, GPR31, OXER1, PPARG, S100A8, S100A9, STX3, TMEM175

Gene list: icosanoid binding
Interacting selectively and non-covalently with icosanoids, any C20 polyunsaturated fatty acids or their derivatives, including the leukotrienes and the prostanoids. (Gene Ontology, GO_0050542)
Link: http://amigo.geneontology.org/amigo/term/GO:0050542
